# PAG1

Organism: Homo sapiens
Source: miEAA, NPInter mature

microRNAs (26):
- hsa-miR-103a-2-5p
- hsa-miR-107
- hsa-miR-130a-3p
- hsa-miR-15a-3p
- hsa-miR-15b-3p
- hsa-miR-16-1-3p
- hsa-miR-195-3p
- hsa-miR-202-3p
- hsa-miR-21-3p
- hsa-miR-218-1-3p
- hsa-miR-23a-3p
- hsa-miR-23b-3p
- hsa-miR-23c
- hsa-miR-29a-3p
- hsa-miR-29b-2-5p
- hsa-miR-29c-3p
- hsa-miR-30a-3p
- hsa-miR-30b-3p
- hsa-miR-30c-1-3p
- hsa-miR-30d-3p
- hsa-miR-30e-3p
- hsa-miR-424-3p
- hsa-miR-455-3p
- hsa-miR-497-3p
- hsa-miR-590-3p
- hsa-miR-6838-5p
